# muscular dystrophy-dystroglycanopathy type B15

Organism: Homo sapiens
Source: Alliance of Genome Resources disease annotations
Evidence codes: IAGP association of genotype and phenotype

A muscular dystrophy-dystroglycanopathy type B that has material basis in homozygous or compound heterozygous mutation in the DPM3 gene on chromosome 1q22.

Associated genes (1):
- DPM3 (dolichyl-phosphate mannosyltransferase subunit 3, regulatory): implicated, IAGP

Identifier: DOID:0112376
Synonyms: congenital muscular dystrophy, DPM3-related; MDDGB15; muscular dystrophy-dystroglycanopathy (congenital with impaired intellectual development), type B, 15
Parent terms: is a autosomal recessive disease; is a muscular dystrophy-dystroglycanopathy type B
